# positive regulation of growth rate (GO:0040010)

Organism: Mus musculus
Source: miEAA, GO Annotations indirect mature

microRNAs (2):
mmu-miR-375-3p mmu-miR-124-3p
